Organism: Schizosaccharomyces pombe
Source: Gene Ontology annotations
Aspect: biological process
Evidence codes: IBA biological aspect of ancestor; IDA direct assay; IEA electronic annotation; IGI genetic interaction; TAS traceable author statement

Genes annotated directly (8):
- swi5 (protein Swi5): involved in, IGI with rad55 PMID:15466419; IGI with mus81 PMID:15466419; IDA PMID:32414915
- mcp7 (protein Mcp7): involved in, IDA PMID:32414915
- meu13 (TBPIP family protein): involved in, IDA PMID:32414915; IBA
- mus81 (Holliday junction resolvase subunit Mus81): involved in, TAS PMID:15466419
- dmc1 (RecA family recombinase DMC1): involved in, IDA PMID:24186976; IDA PMID:32414915; IEA
- rad55 (DNA recombination mediator, RecA family ATPase Rad55/Rhp55): involved in, TAS PMID:15466419
- sfr1 (DNA recombination mediator Sfr1): involved in, IDA PMID:32414915
- eme1 (Holliday junction resolvase subunit Eme1): involved in, TAS PMID:15466419

GO term: meiotic joint molecule formation
The conversion of the paired broken DNA and homologous duplex DNA into a four-stranded branched intermediate, known as a joint molecule, formed during meiotic recombination. These joint molecules contain Holliday junctions on either side of heteroduplex DNA.
Identifier: GO:0000709
Parent terms: is a meiotic cell cycle process; part of reciprocal meiotic recombination
